Set: FTO
Species: Homo sapiens
Database: Harmonizome dataset Pathway Commons Protein-Protein Interactions
Description: fat mass and obesity associated. This gene is a nuclear protein of the AlkB related non-haem iron and 2-oxoglutarate-dependent oxygenase superfamily but the exact physiological function of this gene is not known. Other non-heme iron enzymes function to reverse alkylated DNA and RNA damage by oxidative demethylation. Studies in mice and humans indicate a role in nervous and cardiovascular systems and a strong association with body mass index, obesity risk, and type 2 diabetes. [provided by RefSeq, Jul 2011] (NCBI Entrez Gene Database, 79068)
Link: http://www.ncbi.nlm.nih.gov/gene/79068
Set type: interacting protein
Association: protein-protein associations from low-throughput or high-throughput protein-protein interaction data
Measurement: association by data aggregation

Genes (527):
XRN2, LDHA, RPL12, PRPF31, DNAJA1, RNF138, HNRNPDL, RPLP1, PRPH, PDCD2L, DDX21, RPS6, PRDX4, ALKBH2, HNRNPU, FLG2, MOV10, TARDBP, PRDX6, NUDT21, PRKCI, HSP90B1, KRT33B, GPN3, ALB,
MRPS31, SRSF4, RPL11, AGL, PFN1, SNRPA, HNRNPR, CLTC, RPL7A, RAE1, RPL30, TBC1D2B, XRCC5, RPS9, UBE2O, SSBP1, GFAP, SNRNP27, SDE2, RPL23, C11orf58, PRPF6, TRIM21, TUBA1C, RPS19,
PPIA, PWP1, RPL10, DNAJC10, DDX24, ACTB, HOXB9, RPL34, SNRPF, KRT80, HNRNPAB, ATG3, RPL14, HNRNPC, DNAJC9, ENO1, PTBP1, RPL13A, SERBP1, TUFM, DSP, SLX1B, MATR3, KRT14, SRSF11,
CDC5L, RANBP2, STRAP, HSP90AA1, SART1, TXN, PRKDC, EPB41L3, NOP2, SNRNP70, FAU, MEPCE, SLC25A3, SRSF10, DDX1, RPL27, POLR2E, IPO5, HNRNPL, RPLP2, PPP2R1A, DOK7, DSG1, SNRPG, AZGP1,
PRDX3, STRBP, MRPL41, LYAR, S100A9, AGO2, LRRC1, H4C6, NUP210, PEPD, RBM34, RFC1, CNN3, PRDX2, NCBP1, YBX1, WDR5, SSR4, TCP1, GARS1, DEPDC7, DMWD, H1-10, PKP1, CSNK2B,
CUL3, KRT6A, GABARAP, HSP90AB1, GABARAPL2, DUT, H2AC4, RPL10L, PPP3CB, PACS1, HNRNPA3, GPHN, PRDX1, IGF2BP3, ILF3, IRGQ, SRSF7, SUMO1, CLTCL1, GAPDH, TIAL1, NBR1, SQSTM1, RPS15A, ACTA2,
RBM4B, FTSJ3, ARG1, P4HB, SNRPC, DHX36, CCT7, KRT2, RCBTB1, KRT1, RPL4, KRT82, C1QBP, CAD, HNRNPH1, RPL21, PAIP2, DDX5, HSPA7, LANCL1, STBD1, RPS20, MRPS11, SEC24C, TSLIG3A,
NUDT1, SEC23B, PDCD6, UNC80, PRPF38B, RCN2, NEDD4, TRAP1, RPS4X, TTLL12, RPL24, ILF2, KRT24, PAICS, RPS13, HSPA1L, LARP1, HNRNPM, CTPS1, EIF4A1, RPTN, DDX17, TUT4, TUBA4A, U2AF2,
RPS23, HNRNPD, SRSF2, CALR, MAP1B, MIF, GTF3C3, SPTAN1, DHX30, RANBP6, CHTOP, RPS11, EEF1B2, CSNK2A1, NIPSNAP2, RPS16, HNRNPA2B1, YAE1, SERPINB3, SNRPE, CARM1, NEDD8, NIPSNAP1, NRDC, KRT9,
HSPD1, ZNF282, AHCYL2, RPS25, PLS3, CWC15, GPATCH4, EXOSC3, SRSF5, PSPC1, PDXK, SNRPD1, KRT71, RBMXL2, HNRNPH2, EEF1A2, ALDH3A2, NUP188, U2AF1, MRPL15, KRT6C, SMARCB1, RFC4, DHX9, NUP88,
THOC6, TRIM28, ATP5F1B, NAP1L1, TOP1, MRPL44, RANGAP1, RRBP1, HNRNPA1, NOM1, GRWD1, WBP2, YWHAZ, RNH1, HSPB1, HSPA4, SMARCC1, HYOU1, ENO2, CTTN, PRMT1, SLX4, SRSF3, RBBP4, UBR5,
PPP2R2D, CTSA, CSTA, KHSRP, PDIA6, KRT6B, HNRNPK, RBM28, EIF2AK2, PABPC1, PABPC4, HSP90AA2P, FARSB, PIN1, KRT77, SF3B4, TNRC6B, SNRPD2, CKB, GUCY2F, TRA2A, AHSA1, PEBP1, HSD17B10, KRT13,
MRPL9, TGM1, HSPA9, PHB1, MDH2, TSR2, NUP93, MTPN, AASDHPPT, RPL36, GFM2, ZNF638, LUC7L2, RTRAF, NPM1, KRT78, VSIG8, ANKFY1, UBA52, RPL6, MARS1, SMARCA4, TUBB4B, PUF60, CCT3,
TGM3, SEC23A, SPTBN1, IGF2BP1, ANKRD17, BCL2L2-PABPN1, KYAT3, ATP6V1G2, ALYREF, DDX3X, KRT35, PURA, KEAP1, KRT3, HSPE1, KRT75, HSPA4L, RPL35A, CCT2, EEF1A1, NEK9, TBC1D4, MICU1, IMPDH2, NFKB1,
RPS7, RPL10A, HNRNPUL1, RSL1D1, HCFC1, ACTBL2, SFPQ, SYNCRIP, TTBK2, LIN7A, ATG16L1, H2BC13, RPL13, LRRC15, RPS2, RPL15, BCCIP, EEF1G, WDR62, PLRG1, PKM, RPS24, HOXC9, XRCC6, MRPS21,
H2BC21, RRP1, EEF2, JUP, NAP1L4, TRIM45, RO60, KRT5, AAMP, PSME3IP1, GM2A, GPC6, DGAT2L7P, GFM1, C18orf32, SNRPB, GPI, CDSN, ATG7, DYNC1LI1, NOC3L, MVD, HSPA1B, LGALS3BP, ACAT1,
KRT85, YBX3, HNRNPF, SLC25A5, NDRG1, AAK1, VIM, GNPAT, DAP3, SNRNP200, MCCC2, POLR2G, HSPA8, EBNA1BP2, MPP2, CHEK1, PYGL, MRPS16, RPL8, EWSR1, DAZAP1, CPSF6, CAPZB, PHB2, KRT76,
RAD54L2, SERPINH1, STIP1, RPL18, ELAVL1, LDHB, RPL23A, PPM1G, CANX, RPL3, TUBB1, GSTP1, G3BP2, SMARCC2, RPL31, GTPBP4, PFN2, NHERF1, YWHAE, TKFC, AGO1, UBC, DOK1, EFTUD2, PPP1CC,
RPS8, H1-2, PLOD1, RPL19, PRPF19, RPS18, RPL28, KARS1, NUCLEOLIN, PEX5, RTCB, CKAP4, RPS5, SDHA, HACD3, HADHA, GYS1, HSPA6, LARP7, PHGDH, NPEPPS, UBA5, RPS10, TCOF1, TAF15,
ANK2, RPS17, TUBB, HNRNPA0, HADHB, DHX15, SRSF1, RBM39, SMC1A, PARP1, FUS, TMC1, TFG, PLOD3, RAB11FIP5, CCT6A, KRT31, MYBBP1A, AKAP11, TIA1, TK1, PARK7, MRPL58, SSB, RPS3,
HNRNPH3, KRT16, WDR77, PCMT1, RPL7, TMEM160, KRT10, CNDP2, SNRPD3, DSG4, HSPH1, RFC2, ATG4B, DPF2, RPL5, PPP2R2C, G3BP1, RPL22, SLC5A3, HSPA5, SCRIB, DLST, PDIA3, RPLP0, EPRS1,
PABPN1, ATP5F1A
